Organism: Homo sapiens
Source: DoRothEA
Confidence scale: A (highest, curated) to E (lowest, predicted from motifs or co-expression)

Confidence C, positive mode of regulation (32):
ESPN, PKP3, GBX1, TYK2, LDLRAD4, PLEKHG5, PPP1R3G, TUB, HUS1B, PRKCZ, SPPL2B, ELAVL3, CELSR1, RADIL, CBFA2T3, OPLAH, EVA1B, IRX1, ADRB1, AGAP3, SHISA6, INSYN2A, SNCB, PAQR9, TENM4,
FLT4, CHD4, TBX1, AJAP1, KIAA1614, ADGRB1, SLC16A3

Transcription factor: MBD2 (methyl-CpG binding domain protein 2)
